dendrite morphogenesis
Homo sapiens, Harmonizome dataset GO Biological Process Annotations 2025

The process in which the anatomical structures of a dendrite are generated and organized. A dendrite is a freely branching protoplasmic process of a nerve cell. (Gene Ontology, GO_0048813)

Link: http://amigo.geneontology.org/amigo/term/GO:0048813
Set type: biological process
Association: gene-biological process associations from curated gene annotations
Measurement: association by literature curation

Genes (36):
- CELSR2 (cadherin EGF LAG seven-pass G-type receptor 2)
- MEF2A (myocyte enhancer factor 2A)
- CORIN (corin, serine peptidase)
- DIP2A (DIP2 acetate--CoA ligase A)
- SHANK1 (SH3 and multiple ankyrin repeat domains 1)
- PHACTR1 (phosphatase and actin regulator 1)
- BTBD3 (BTB domain containing 3)
- CHRFAM7A (CHRNA7 (exons 5-10) and FAM7A (exons A-E) fusion)
- ZNF365 (zinc finger protein 365)
- MINK1 (misshapen like kinase 1)
- MAP6 (microtubule associated protein 6)
- ARHGEF7 (Rho guanine nucleotide exchange factor 7)
- PTN (pleiotrophin)
- SHANK3 (SH3 and multiple ankyrin repeat domains 3)
- TMEM106B (transmembrane protein 106B)
- CTNND2 (catenin delta 2)
- PTEN (phosphatase and tensin homolog)
- CDC42 (cell division cycle 42)
- KLF7 (KLF transcription factor 7)
- WNT7A (Wnt family member 7A)
- ARC (activity regulated cytoskeleton associated protein)
- TAOK2 (TAO kinase 2)
- FARP1 (FERM, ARH/RhoGEF and pleckstrin domain protein 1)
- DOCK10 (dedicator of cytokinesis 10)
- METAP2 (methionyl aminopeptidase 2)
- WASL (WASP like actin nucleation promoting factor)
- SDC2 (syndecan 2)
- EPHB2 (EPH receptor B2)
- EPHB1 (EPH receptor B1)
- DVL1 (dishevelled segment polarity protein 1)
- DCDC2 (doublecortin domain containing 2)
- EPHB3 (EPH receptor B3)
- MAPK8IP2 (mitogen-activated protein kinase 8 interacting protein 2)
- ABITRAM (actin binding transcription modulator)
- LLGL1 (LLGL scribble cell polarity complex component 1)
- CTNNA2 (catenin alpha 2)
